Organism: Homo sapiens
Source: Harmonizome dataset HMDB Metabolites of Enzymes
Set type: metabolite
Association: protein-metabolite associations by manual literature curation
Measurement: association by literature curation

Genes (50):
- PIGN (phosphatidylinositol glycan anchor biosynthesis class N)
- B3GALT5 (beta-1,3-galactosyltransferase 5)
- PIGM (phosphatidylinositol glycan anchor biosynthesis class M)
- GBA2 (glucosylceramidase beta 2)
- PIGG (phosphatidylinositol glycan anchor biosynthesis class G (EMM blood group))
- PIGS (phosphatidylinositol glycan anchor biosynthesis class S)
- CD1D (CD1d molecule)
- B3GNT5 (UDP-GlcNAc:betaGal beta-1,3-N-acetylglucosaminyltransferase 5)
- NEU4 (neuraminidase 4)
- CD1A (CD1a molecule)
- PIGF (phosphatidylinositol glycan anchor biosynthesis class F)
- PIGH (phosphatidylinositol glycan anchor biosynthesis class H)
- GPAA1 (glycosylphosphatidylinositol anchor attachment 1)
- CD1E (CD1e molecule)
- PIGA (phosphatidylinositol glycan anchor biosynthesis class A)
- PIGL (phosphatidylinositol glycan anchor biosynthesis class L)
- ST3GAL1 (ST3 beta-galactoside alpha-2,3-sialyltransferase 1)
- GM2A (ganglioside GM2 activator)
- NEU2 (neuraminidase 2)
- PIGP (phosphatidylinositol glycan anchor biosynthesis class P)
- ST3GAL4 (ST3 beta-galactoside alpha-2,3-sialyltransferase 4)
- LBP (lipopolysaccharide binding protein)
- PLEKHA8P1 (pleckstrin homology domain containing A8 pseudogene 1)
- GLTPD2 (glycolipid transfer protein domain containing 2)
- PIGT (phosphatidylinositol glycan anchor biosynthesis class T)
- ST8SIA1 (ST8 alpha-N-acetyl-neuraminide alpha-2,8-sialyltransferase 1)
- NEU1 (neuraminidase 1)
- PIGX (phosphatidylinositol glycan anchor biosynthesis class X)
- NPC2 (NPC intracellular cholesterol transporter 2)
- PIGU (phosphatidylinositol glycan anchor biosynthesis class U)
- PLEKHA8 (pleckstrin homology domain containing A8)
- B3GALT4 (beta-1,3-galactosyltransferase 4)
- PIGC (phosphatidylinositol glycan anchor biosynthesis class C)
- ST3GAL5 (ST3 beta-galactoside alpha-2,3-sialyltransferase 5)
- PIGO (phosphatidylinositol glycan anchor biosynthesis class O)
- GBGT1 (globoside alpha-1,3-N-acetylgalactosaminyltransferase 1 (FORS blood group))
- CD1C (CD1c molecule)
- GLB1 (galactosidase beta 1)
- CD1B (CD1b molecule)
- LCT (lactase)
- PIGY (phosphatidylinositol glycan anchor biosynthesis class Y)
- PIGB (phosphatidylinositol glycan anchor biosynthesis class B)
- PIGW (phosphatidylinositol glycan anchor biosynthesis class W)
- PIGQ (phosphatidylinositol glycan anchor biosynthesis class Q)
- CPTP (ceramide-1-phosphate transfer protein)
- PIGK (phosphatidylinositol glycan anchor biosynthesis class K)
- NEU3 (neuraminidase 3)
- PIGZ (phosphatidylinositol glycan anchor biosynthesis class Z (Gwada blood group))
- PIGV (phosphatidylinositol glycan anchor biosynthesis class V)
- GLTP (glycolipid transfer protein)

Set: Ganglioside GM1 (18:1/9Z-18:1)
Link: http://www.hmdb.ca/metabolites/HMDB04854
